# Ro60-0175

Organism: Homo sapiens
Source: Probes & Drugs

Targets (4):
- ADRB2 (adrenoceptor beta 2): cellular pActivity 5.21
- HTR2A (5-hydroxytryptamine receptor 2A): agonist; biochemical pActivity 7.4; cellular pActivity 7.3
- HTR2B (5-hydroxytryptamine receptor 2B): agonist; biochemical pActivity 8.3; cellular pActivity 8.62
- HTR2C (5-hydroxytryptamine receptor 2C): agonist; biochemical pActivity 7.95; cellular pActivity 8.0
